Striatonigral Degeneration, Infantile
Homo sapiens, Rat Genome Database disease ontology annotations

Identifier: DOID:9008334
Synonyms: FAMILIAL INFANTILE BILATERAL STRIATAL NECROSIS; familial striatal degeneration; IBSN; infantile bilateral striatal necrosis; NUP62-RELATED CONDITION; SNDI
Parent terms: is a striatonigral degeneration
Evidence codes: EXP inferred from experiment; IAGP association of genotype and phenotype

Genes annotated directly (1):
- NUP62 (nucleoporin 62): EXP from CTD; IAGP from OMIM
